Organism: Homo sapiens
Source: Enrichr library GTEx Tissues V8 2023
Set type: genes expressed above or below average in a tissue or tissue sample
Resource: https://gtexportal.org/home/

Up-regulated or higher (100):
ODAM, VGLL1, OTX1, PLEKHS1, EHF, DUSP23, ZNF552, CCDC160, BARX2, PGCKA1, SCNN1A, XBP1, MUC7, WWC1, AMTN, VTCN1, MLPH, LCN2, AGFG2, TMC5, DNASE2B, ELF5, SLITRK6, SLFN13, FUT2,
GPRC6A, ZG16B, CHPT1, RUNX1, GALNT6, TCN1, MUC19, CXCL17, TNFRSF11A, PAX3, SH3BP4, C6orf58, TFCP2L1, TMEM200C, TNFSF15, RHD, PROM1, BPIFB2, TRPV4, APCDD1L, NAALADL2, CLDN10, ZSWIM4, IRX2, SLC28A3,
CCL28, MMP7, BIK, CHI3L2, PIP, GLYATL2, JCHAIN, CHST9, RAD51B, KCNN4, ASCL3, TMED3, PLPP2, WFDC2, CD46, SOX9, MGAM2, SPDEF, ALDH1A3, FBN3, CRISP3, RNF183, CRACR2A, KRT23, HTR3A,
LYZ, MUC16, LHX8, TOX3, LRRC26, AZGP1, NKX2-6, FAM3D, CRACR2B, ANKRD36C, LTF, PIGR, BACE2, DEFB1, ENPP3, FDCSP, GDF5, KRT7, MUC5B, TMEM63A, GALNT4, SLPI, LPO, CEP41, SLC6A14

Gene set: Minor Salivary Gland Male 40-49
